Megakaryocyte, Peripheral blood
Homo sapiens, CellMarker 2.0

Cell Ontology: CL:0000556
Papers: Oxygen tension modulates the expression of cytokine receptors, transcription factors, and lineage-specific markers in cultured human megakaryocytes. Experimental hematology 2001 (PMID 11438210) | Phenotypic and functional comparison of mobilized peripheral blood versus umbilical cord blood megakaryocyte populations. Cytotherapy 2014 (PMID 25532425) | Visualization and analysis of single-cell RNA-seq data by kernel-based similarity learning. Nature methods 2017 (PMID 28263960) | Recovery and analysis of transcriptome subsets from pooled single-cell RNA-seq libraries. Nucleic acids research 2019 (PMID 30496484) | Normalization and variance stabilization of single-cell RNA-seq data using regularized negative binomial regression. Genome biology 2019 (PMID 31870423) | Longitudinal Multi-omics Analyses Identify Responses of Megakaryocytes, Erythroid Cells, and Plasmablasts as Hallmarks of Severe COVID-19. Immunity 2020 (PMID 33296687) | Single Cell Transcriptomics Implicate Novel Monocyte and T Cell Immune Dysregulation in Sarcoidosis. Frontiers in immunology 2020 (PMID 33363531) | Effects of sex and aging on the immune cell landscape as assessed by single-cell transcriptomic analysis. Proceedings of the National Academy of Sciences of the United States of America 2021 (PMID 34385315)
Tissue: Peripheral blood
Condition: normal

Marker genes (10):
- CD34 (CD34 molecule): experiment (PMID 25532425)
- CD41a: experiment (PMID 11438210, 25532425)
- CD79A (CD79a molecule): experiment (PMID 33363531)
- GP9 (glycoprotein IX platelet): reported as CD42a; experiment (PMID 11438210, 33296687)
- ITGA2B (integrin subunit alpha 2b): experiment (PMID 33296687)
- ITGB3 (integrin subunit beta 3): reported as CD61; experiment (PMID 25532425)
- MYL9 (myosin light chain 9): experiment (PMID 35095917)
- PF4 (platelet factor 4): experiment (PMID 28263960, 30496484, 33363531)
- PPBP (pro-platelet basic protein): experiment (PMID 31870423, 33363531, 34385315, 34702946, 35172892)
- TUBB1 (tubulin beta 1 class VI): experiment (PMID 33296687)
